Hereditary nonpolyposis colorectal carcinoma
Homo sapiens, Enrichr library DisGeNET

Set type: genes associated with a disease
Resource: https://www.disgenet.org

Genes (25):
AKT1, APC, AXIN2, BRAF, BUB1B, CTNNB1, DCC, DLC1, EP300, EPCAM, FGFR3, FLCN, MCC, MLH1, MLH3, MRC1, MSH2, MSH6, NRAS, PIK3CA, PMS2, RPS20, SRC, TGFBR2, TP53
